Disease: intracranial thrombosis
Species: Danio rerio
Database: Alliance of Genome Resources disease annotations
Description: Formation or presence of a blood clot (THROMBUS) in a blood vessel within the SKULL. Intracranial thrombosis can lead to thrombotic occlusions and BRAIN INFARCTION. The majority of the thrombotic occlusions are associated with ATHEROSCLEROSIS.
Identifier: DOID:4193
Synonyms: brain thromboses; brain thrombosis; Brain Thrombus; cerebral thromboses; Cerebral Thrombosis; cerebral thrombus
Parent terms: is a Intracranial Embolism and Thrombosis
Child terms with annotated genes: carotid artery thrombosis (3); intracranial sinus thrombosis (1)
Evidence codes: IEA electronic annotation

Associated genes (1):
- gpx3 (glutathione peroxidase 3): implicated via orthology, IEA based on GPX3 (Hsa)

Further genes annotated to more specific terms (3):
f3a, f3b, thbd
